autosomal recessive distal hereditary motor neuronopathy 1
Homo sapiens, Rat Genome Database disease ontology annotations

A spinal muscular atrophy characterized by autosomal recessive inheritance of severe respiratory distress resulting from diaphragmatic paralysis that predominantly involves the upper limbs and distal muscles that has material basis in homozygous or compound heterozygous mutation in the IGHMBP2 gene on chromosome 11q13.

Identifier: DOID:0111064
Synonyms: autosomal recessive distal spinal muscular atrophy 1; autosomal recessive spinal muscular atrophy with respiratory distress; DHMN6; diaphragmatic spinal muscular atrophy; distal hereditary motor neuronopathy, autosomal recessive 1; distal hereditary motor neuronopathy, Harding type VI
Parent terms: is a autosomal recessive distal hereditary motor neuronopathy; is a newborn respiratory distress syndrome
Evidence codes: EXP inferred from experiment; IAGP association of genotype and phenotype; ISS sequence or structural similarity

Genes annotated directly (1):
- IGHMBP2 (immunoglobulin mu DNA binding protein 2): EXP from CTD; IAGP from ClinVar; IAGP from OMIM; 28 more
